thyroid gland development
Homo sapiens, Harmonizome dataset GO Biological Process Annotations 2023

The process whose specific outcome is the progression of the thyroid gland over time, from its formation to the mature structure. The thyroid gland is an endoderm-derived gland that produces thyroid hormone. (Gene Ontology, GO_0030878)

Link: http://amigo.geneontology.org/amigo/term/GO_0030878
Set type: biological process
Association: gene-biological process associations from curated gene annotations
Measurement: association by literature curation

Genes (8):
FOXE1, HOXD3, NKX2-1, NKX2-5, PAX8, SIX1, TBX1, TG
